Organism: Homo sapiens
Source: LncTarD

Negatively regulated targets (1):
- CDKN1A (cyclin dependent kinase inhibitor 1A): Colorectal cancer, cell proliferation(+); PMID 31298323

Regulator (lncRNA or gene): SOD2-OT1 (SOD2 overlapping transcript 1)
